# MP:0004756 abnormal proximal convoluted tubule morphology

Organism: Mus musculus
Source: Enrichr library MGI Mammalian Phenotype 2017
Set type: genes associated with a phenotype

Genes (42):
Alms1 Ap3d1 Aprt Aqp11 Bcr Bcs1l Bdkrb2 C1galt1 Cdh4 Col18a1 Cr1l Ctbs Dkc1 Golm1 Grm1 Hells Hexb Hgsnat Hp Hpx Itga3 Klf1 Lgmn Lrp2 Lrrk2
Mmut Mxi1 Neil1 Neu1 Nos3 Nphs2 Pkhd1 Pmm2 Prickle1 Ptgs2 Tns1 Rpgrip1l Sall1 Slc19a3 Tet2 Uros Vegfa
